microRNA set: bradykinin receptor binding (GO:0031711)
Species: Mus musculus
Database: miEAA, GO Annotations indirect mature

microRNAs (1):
mmu-miR-3065-5p
